# SC-187 (ATF2)

Organism: Homo sapiens
Source: Harmonizome dataset NURSA Protein Complexes
Set type: protein complex
Association: protein-protein complex associations by identification of protein in complex recovered using IP-MS
Measurement: protein complex by immuno-precipitation followed by mass spectrometry

Genes (49):
- ECPAS (Ecm29 proteasome adaptor and scaffold)
- RFC4 (replication factor C subunit 4)
- SEPTIN7 (septin 7)
- HSPA5 (heat shock protein family A (Hsp70) member 5)
- ZNRF2 (zinc and ring finger 2)
- PUM1 (pumilio RNA binding family member 1)
- HSPA1A (heat shock protein family A (Hsp70) member 1A)
- GSTP1 (glutathione S-transferase pi 1)
- SEPTIN8 (septin 8)
- SEPTIN10 (septin 10)
- TOP2A (DNA topoisomerase II alpha)
- TUBB (tubulin beta class I)
- BPIFA1 (BPI fold containing family A member 1)
- GMNN (geminin DNA replication inhibitor)
- CDT1 (chromatin licensing and DNA replication factor 1)
- CENPC (centromere protein C)
- TJAP1 (tight junction associated protein 1)
- PRR4 (proline rich 4)
- SEPTIN2 (septin 2)
- DCD (dermcidin)
- SRSF7 (serine and arginine rich splicing factor 7)
- SYNE2 (spectrin repeat containing nuclear envelope protein 2)
- ZG16B (zymogen granule protein 16B)
- PFN1 (profilin 1)
- BPIFB1 (BPI fold containing family B member 1)
- TUBB4B (tubulin beta 4B class IVb)
- CLIC1 (CLIC family member 1)
- CUX1 (cut like homeobox 1)
- BPIFB2 (BPI fold containing family B member 2)
- TUBA1C (tubulin alpha 1c)
- SEPTIN9 (septin 9)
- CDK2 (cyclin dependent kinase 2)
- ACTB (actin beta)
- TK1 (thymidine kinase 1)
- SEPTIN6 (septin 6)
- ATF7 (activating transcription factor 7)
- ATF2 (activating transcription factor 2)
- HSPB1 (heat shock protein family B (small) member 1)
- ZNF728 (zinc finger protein 728)
- RBM14 (RNA binding motif protein 14)
- LYZ (lysozyme)
- HP (haptoglobin)
- FHL3 (four and a half LIM domains 3)
- EEF1A1 (eukaryotic translation elongation factor 1 alpha 1)
- JUND (JunD proto-oncogene, AP-1 transcription factor subunit)
- UBQLN1 (ubiquilin 1)
- SCGB1D2 (secretoglobin family 1D member 2)
- HSPA8 (heat shock protein family A (Hsp70) member 8)
- LTF (lactotransferrin)
